Transcription factor: EMX1 (empty spiracles homeobox 1)
Species: Homo sapiens
Database: ChEA3, ARCHS4 co-expression library
Content: the 300 genes whose expression follows the factor's most closely across public RNA-seq samples

Co-expressed genes (300):
H1-8 MKRN6P TUBBP5 KPNA7 TUBB8P4 ZAR1L TUBB7P ZP4 KHDC3L NPTXR MOS IGHEP1 NLRP13 ACCSL PABPN1L OOEP NLRP4 TUBB8B TUBB8P7 BCL2L10 BOD1 EBLN1 TUBB8 NLRP9 ZNF840P
OR8G5 ACTL8 ZP2 NCAPD2P1 LHX2 TUBB8P9 GDF9 WEE2 HNRNPA1P8 PCP4L1 ZP3 EIF4A3P1 CFAP58 DNMT1 TUBB8P11 TPRXL RADIL TRIM77 TCL1A GEMIN5 DPPA3 PADI6 JPH3 MGAT5B OOSP2
BTG4 FOXG1 DPPA5 ATP6V1G2 TUBB8P10 NYAP1 FIGLA B3GAT1 IL17B FAM220A IZUMO1R KNDC1 HSF2BP CTXN1 DIRAS1 RPH3A TRIM77BP CAMKV CLIP3 LINGO1 CDK5R2 CAMK2A SSU72L3 RAB3A SCAMP5
TENT4A TECTA SNPH ZC2HC1B DNM1 BRSK1 CNIH2 NLRP11 SYN1 SNCB SLC17A7 PACSIN1 AURKC FAM13A KCNQ2 JPH4 OOSP1 RAB6B CA11 PHF24 PDE8B DPPA3P2 PNMA8B SEPTIN3 KCNJ4
GRIN1 MPPED1 MAPK8IP2 SLC8A2 FAM163B UNC5A TUBB8P6 CEND1 KIF5A PALM REC114 PHYHIP MARK2P5 PRKCG RPS15AP38 STX1B LYNX1 LRRC4B ADGRB2 FEZF2 MGAT3 C2CD4C KIF3C RIMS3 GRB7
SULT4A1 KIF1A MAP2K6 PIANP PRKAR1B SV2A RUNDC3A STMN3 RIIAD1 SLC6A17 ZP1 ATP1A3 TMEM151B FAIM2 OLFM1 BRSK2 TPPP SYP ADAD1 KCNJ9 CPLX1 IQSEC3 ASPNAT DLG4 ADGRB1
TTBK1 PPP2R2C NFIA SPDYC BSN CALM3 NPM2 HIPK4 LMTK3 TBR1 POU3F3 MSRA OR1N1 TSHZ1 ADGRL1 PSD NRXN2 TMEM59L KCNK9 STXBP1 GNAO1 NGEF ZFPM2 MAPT HAPLN4
SLC12A5 NLRP5 FAM171A2 SYNGR1 NCS1 HPF1 TAFA5 DTX3 ABCC6P1 TLE6 MAPK8IP1 FUCA1P1 FAM131B OR4F2P SRCIN1 CDK5R1 GDI1 CPLX2 DDN GOLGA2P8 ZSWIM3 KCNH3 IGSF21 TUBG2 WNT7B
KIF5C SUPT20HL2 KIAA0408 ELAVL3 REEP2 SH2D4A FBXL16 PDZD4 PRRT2 PPFIA3 BEGAIN MAP1B CCDC27 NRGN NDRG4 CLSTN3 AURKA MAP1A PDXP TUBB8P8 KALRN LGI3 EXTL1 DLGAP3 UNKL
SAXO1 GABRD GTF2A1L ZAR1 ZIC4 SYN2 RBFOX1 CHRM1 GNA14 CASKIN1 RBFOX3 CACNG7 CLSTN1 APC2 DOCK3 APLP1 SLC25A23 ACVR1B NCDN ZIC1 OTX2 FAM228A NEUROD6 EPB41L1 LRTM2
BAIAP2 PRR36 OR51A8P CELF5 KCNS1 MAP3K10 RNF112 MAPRE3 UCHL1 PKD1L3 SKOR1 OGDHL CAMK2N1 KCNT1 RPL23AP68 HPCAL4 CNTNAP2 SLC38A8 ADD2 CDH16 SMIM10L2B OR4F8P UNC13A DLG2 UNC13C
KCNN1 ANKRD24 SMIM10L2A SCN2B SYNGR3 CPNE9 PDE2A ENO2 SOX12 TTC9B NFIB ZNF618 SVOPL PROSER1 CADM3 ZNF215 CAMK2B THRA SSBP3 ADAM11 HCN2 ATP2B3 SLC6A5 FAM219A TMEM151A
